Organism: Mus musculus
Source: miEAA, GO Annotations indirect mature

microRNAs (18):
- mmu-miR-451a
- mmu-miR-34a-5p
- mmu-miR-1199-5p
- mmu-miR-541-5p
- mmu-miR-30e-5p
- mmu-miR-1195
- mmu-miR-181a-5p
- mmu-miR-15a-5p
- mmu-miR-7b-5p
- mmu-miR-324-3p
- mmu-miR-223-3p
- mmu-miR-24-3p
- mmu-miR-340-5p
- mmu-miR-362-5p
- mmu-miR-3089-5p
- mmu-miR-297a-5p
- mmu-let-7b-5p
- mmu-miR-3086-5p

microRNA set: chordate embryonic development (GO:0043009)
